Organism: Homo sapiens
Source: KEA3, mentha library
Content: binding partners from mentha

Interacting proteins (21):
AARSD1 ACTA2 ACTB ACTBL2 CCNQ CCT2 CDC37 ETS2 HSP90AB1 HSPA8 LRATD2 MGMT NUDCD3 PIN1 PLS1 PPP5C PRKD2 RNASEH2A RNF115 SEMG2 STIP1

Kinase: CDK10 (cyclin dependent kinase 10)
